Relations of Homo sapiens LY86 in curated interaction databases, through Pathway Commons

LY86 interacts with ADAM19 (BioGRID) [PMID 33961781]; ADAM21 (BioGRID) [PMID 33961781]; ADAM9 (BioGRID) [PMID 33961781]; ADAMTS7 (BioGRID) [PMID 33961781]; ADAR (BioGRID) [PMID 33961781]; ADGRF1 (BioGRID) [PMID 33961781]; ADGRG1 (BioGRID) [PMID 33961781]; ADGRG6 (BioGRID) [PMID 33961781]; AGPAT1 (BioGRID) [PMID 33961781]; ANTXR1 (BioGRID) [PMID 33961781]; APP (BioGRID) [PMID 21832049, 33961781]; ARSK (BioGRID) [PMID 33961781]; ART5 (BioGRID) [PMID 33961781]; ATRN (BioGRID) [PMID 33961781]; AURKB (BioGRID) [PMID 33961781]; B4GALT4 (BioGRID) [PMID 33961781]; BDNF (BioGRID) [PMID 33961781]; BMP1 (BioGRID) [PMID 33961781]; BMP8A (BioGRID) [PMID 33961781]; BRAT1 (BioGRID) [PMID 33961781]; C1QL1 (BioGRID) [PMID 33961781]; C1QL4 (BioGRID) [PMID 33961781]; C1RL (BioGRID) [PMID 33961781]; CACNA2D2 (BioGRID) [PMID 33961781]; CALR (BioGRID) [PMID 33961781].
LY86 interacts with CANX (BioGRID) [PMID 33961781]; CD180 (BIND/IntAct/DIP/BioGRID/HPRD) [PMID 9686597, 9763566, 21857663]; CD55 (BioGRID) [PMID 33961781]; CDC42EP1 (BioGRID) [PMID 33961781]; CELSR1 (BioGRID) [PMID 33961781]; CELSR2 (BioGRID) [PMID 33961781]; CERCAM (BioGRID) [PMID 33961781]; CHEK2 (BioGRID) [PMID 33961781]; CHID1 (BioGRID) [PMID 33961781]; CHRD (BioGRID) [PMID 33961781]; CHRNA5 (BioGRID) [PMID 33961781]; CHST14 (BioGRID) [PMID 33961781]; CILP2 (BioGRID) [PMID 33961781]; CLSTN1 (BioGRID) [PMID 33961781]; CLSTN3 (BioGRID) [PMID 33961781]; CNNM3 (BioGRID) [PMID 33961781]; CNNM4 (BioGRID) [PMID 33961781]; CNPY3 (BioGRID) [PMID 33961781]; CNTNAP1 (BioGRID) [PMID 33961781]; CNTNAP3 (BioGRID) [PMID 33961781]; CNTNAP3B (BioGRID) [PMID 33961781]; COL14A1 (BioGRID) [PMID 33961781]; COL6A1 (BioGRID) [PMID 33961781]; CRELD2 (BioGRID) [PMID 33961781]; CRLF1 (BioGRID) [PMID 33961781].
LY86 interacts with CRNN (BioGRID) [PMID 33961781]; CSPG4 (BioGRID) [PMID 33961781]; CTSF (BioGRID) [PMID 33961781]; DCP2 (BioGRID) [PMID 33961781]; DDX19B (BioGRID) [PMID 33961781]; DIPK2A (BioGRID) [PMID 33961781]; DNAJC12 (BioGRID) [PMID 33961781]; DPCD (BioGRID) [PMID 33961781]; DTWD1 (BioGRID) [PMID 33961781]; EEF1A1 (BioGRID) [PMID 33961781]; EGFL7 (BioGRID) [PMID 33961781]; ENTPD6 (BioGRID) [PMID 33961781]; EOGT (BioGRID) [PMID 33961781]; EXT2 (BioGRID) [PMID 33961781]; EXTL3 (BioGRID) [PMID 33961781]; F10 (BioGRID) [PMID 33961781]; FBLN1 (BioGRID) [PMID 33961781]; FDFT1 (BioGRID) [PMID 33961781]; FGFR3 (BioGRID) [PMID 33961781]; FGFR4 (BioGRID) [PMID 33961781]; FIGNL1 (BioGRID) [PMID 33961781]; FOXRED2 (BioGRID) [PMID 33961781]; FUT11 (BioGRID) [PMID 33961781]; GALNS (BioGRID) [PMID 33961781]; GALNT18 (BioGRID) [PMID 33961781].
LY86 interacts with GALNT2 (BioGRID) [PMID 33961781]; GAS6 (BioGRID) [PMID 33961781]; GDF15 (BioGRID) [PMID 33961781]; GEMIN4 (IntAct/BioGRID) [PMID 32296183]; GFPT2 (BioGRID) [PMID 33961781]; GUSB (BioGRID) [PMID 33961781]; HS6ST2 (BioGRID) [PMID 33961781]; HSPA5 (BioGRID) [PMID 33961781]; HYAL2 (BioGRID) [PMID 33961781]; ICAM5 (BioGRID) [PMID 33961781]; IDUA (BioGRID) [PMID 33961781]; IGF1R (BioGRID) [PMID 33961781]; IL17RA (BioGRID) [PMID 33961781]; INSR (BioGRID) [PMID 33961781]; INTS11 (BioGRID) [PMID 33961781]; ITGA5 (BioGRID) [PMID 33961781]; ITGA7 (BioGRID) [PMID 33961781]; ITGAV (BioGRID) [PMID 33961781]; IVL (BioGRID) [PMID 33961781]; JAG2 (BioGRID) [PMID 33961781]; KIAA2013 (BioGRID) [PMID 33961781]; KLHL13 (BioGRID) [PMID 33961781]; KLHL9 (BioGRID) [PMID 33961781]; KREMEN2 (BioGRID) [PMID 33961781]; LAMA5 (BioGRID) [PMID 33961781].
LY86 interacts with LAMB1 (BioGRID) [PMID 33961781]; LAMB2 (BioGRID) [PMID 33961781]; LAMB3 (BioGRID) [PMID 33961781]; LAMC1 (BioGRID) [PMID 33961781]; LAMC3 (BioGRID) [PMID 33961781]; LINGO1 (BioGRID) [PMID 33961781]; LONP2 (BioGRID) [PMID 33961781]; LOXL2 (BioGRID) [PMID 33961781]; LRP11 (BioGRID) [PMID 33961781]; LY96 (IntAct/DIP) [PMID 19060881]; MADD (BioGRID) [PMID 33961781]; MAN2B2 (BioGRID) [PMID 33961781]; MAP3K7 (BioGRID) [PMID 33961781]; MAVS (BioGRID) [PMID 33961781]; MAX (BIND) [PMID 12808131]; MELK (BioGRID) [PMID 33961781]; MELTF (BioGRID) [PMID 33961781]; MET (BioGRID) [PMID 33961781]; METRN (BioGRID) [PMID 33961781]; METRNL (BioGRID) [PMID 33961781]; MGAT5 (BioGRID) [PMID 33961781]; MR1 (BioGRID) [PMID 33961781]; MSLN (BioGRID) [PMID 33961781]; MYC (BIND) [PMID 12808131]; NAAA (BioGRID) [PMID 33961781].
LY86 interacts with NAGLU (BioGRID) [PMID 33961781]; NBR1 (BioGRID) [PMID 33961781]; NEU1 (BioGRID) [PMID 33961781]; NEU3 (BioGRID) [PMID 33961781]; NID2 (BioGRID) [PMID 33961781]; NOMO1 (BioGRID) [PMID 33961781]; NPTX1 (BioGRID) [PMID 33961781]; NRN1 (BioGRID) [PMID 33961781]; NXPH4 (BioGRID) [PMID 33961781]; OAF (BioGRID) [PMID 33961781]; OLFM2 (BioGRID) [PMID 33961781]; P3H4 (BioGRID) [PMID 33961781]; PANK4 (BioGRID) [PMID 33961781]; PCDH1 (BioGRID) [PMID 33961781]; PCSK5 (BioGRID) [PMID 33961781]; PCSK6 (BioGRID) [PMID 33961781]; PCSK9 (BioGRID) [PMID 33961781]; PLAU (BioGRID) [PMID 33961781]; PLXNA1 (BioGRID) [PMID 33961781]; PLXNA3 (BioGRID) [PMID 33961781]; PLXNB2 (BioGRID) [PMID 33961781]; POGLUT1 (BioGRID) [PMID 33961781]; POGLUT2 (BioGRID) [PMID 33961781]; POLD3 (BioGRID) [PMID 33961781]; POMGNT1 (BioGRID) [PMID 33961781].
LY86 interacts with POMGNT2 (BioGRID) [PMID 33961781]; PRF1 (BioGRID) [PMID 33961781]; PRKD2 (BioGRID) [PMID 33961781]; PROS1 (BioGRID) [PMID 33961781]; PRSS12 (BioGRID) [PMID 33961781]; PTGFRN (BioGRID) [PMID 33961781]; PTK7 (BioGRID) [PMID 33961781]; PTPRK (BioGRID) [PMID 33961781]; PTPRU (BioGRID) [PMID 33961781]; PVR (BioGRID) [PMID 33961781]; PXYLP1 (BioGRID) [PMID 33961781]; RAB29 (BioGRID) [PMID 33961781]; RAB3B (BioGRID) [PMID 33961781]; RAB5B (BioGRID) [PMID 33961781]; RAC3 (BioGRID) [PMID 33961781]; RAD51C (BioGRID) [PMID 33961781]; RBPMS2 (BioGRID) [PMID 33961781]; RFC4 (BioGRID) [PMID 33961781]; RGPD8 (BioGRID) [PMID 33961781]; RHOF (BioGRID) [PMID 33961781]; ROR2 (BioGRID) [PMID 33961781]; RPL23 (BioGRID) [PMID 33961781]; RPS14 (BioGRID) [PMID 33961781]; RTKN (BioGRID) [PMID 33961781]; SAMD1 (BioGRID) [PMID 33961781].
LY86 interacts with SDF2L1 (BioGRID) [PMID 33961781]; SDK2 (BioGRID) [PMID 33961781]; SEMA3B (BioGRID) [PMID 33961781]; SEMA3C (BioGRID) [PMID 33961781]; SEMA4G (BioGRID) [PMID 33961781]; SEMA6B (BioGRID) [PMID 33961781]; SGSH (BioGRID) [PMID 33961781]; SLC38A10 (BioGRID) [PMID 33961781]; SLCO1A2 (BioGRID) [PMID 33961781]; SORT1 (BioGRID) [PMID 33961781]; SPINT1 (BioGRID) [PMID 33961781]; SPRR3 (BioGRID) [PMID 33961781]; STC2 (BioGRID) [PMID 33961781]; STK39 (BioGRID) [PMID 33961781]; SUMF1 (BioGRID) [PMID 33961781]; SUN2 (BioGRID) [PMID 33961781]; SYVN1 (BioGRID) [PMID 33961781]; TAF1 (BIND) [PMID 12808131]; TAFAZZIN (BioGRID) [PMID 33961781]; TCTN2 (BioGRID) [PMID 33961781]; TGFB1 (BioGRID) [PMID 33961781]; THBS1 (BioGRID) [PMID 33961781]; THSD4 (BioGRID) [PMID 33961781]; TIMP1 (BioGRID) [PMID 33961781]; TIMP2 (BioGRID) [PMID 33961781].
LY86 interacts with TLL2 (BioGRID) [PMID 33961781]; TMEM131 (BioGRID) [PMID 33961781]; TMEM131L (BioGRID) [PMID 33961781]; TMEM132A (BioGRID) [PMID 33961781]; TMEM67 (BioGRID) [PMID 33961781]; TOR1B (BioGRID) [PMID 33961781]; TRMT44 (BioGRID) [PMID 33961781]; TTC13 (BioGRID) [PMID 33961781]; TTC17 (BioGRID) [PMID 33961781]; TUBA1A (BioGRID) [PMID 33961781]; TUBA1C (BioGRID) [PMID 33961781]; TUBB (BioGRID) [PMID 33961781]; TUBB2A (BioGRID) [PMID 33961781]; TUBB3 (BioGRID) [PMID 33961781]; TUBB4A (BioGRID) [PMID 33961781]; TUBB8 (BioGRID) [PMID 33961781]; UBXN1 (BioGRID) [PMID 33961781]; VCAN (BioGRID) [PMID 33961781]; VEGFB (BioGRID) [PMID 33961781]; WNT5A (BioGRID) [PMID 33961781]; ZNHIT6 (BioGRID) [PMID 33961781].